proteinuria
Xenopus tropicalis, Alliance of Genome Resources disease annotations

A kidney disease that is characterized by the presence of excess proteins in the urine.

Identifier: DOID:576
Synonyms: proteinurias
Parent terms: is a kidney disease; is a Urination Disorders; is a Urological Manifestations
Child terms with annotated genes: Donnai-Barrow syndrome (1); nephrosis (138); hemoglobinuria (14)
Evidence codes: IEA electronic annotation

Associated genes (92):
- ace (angiotensin I converting enzyme): implicated via orthology, IEA based on Ace (Rno); IEA based on ACE (Hsa) | marker via orthology, IEA based on ACE (Hsa)
- add3 (adducin 3): implicated via orthology, IEA based on Add3 (Rno)
- adm (adrenomedullin): marker via orthology, IEA based on ADM (Hsa)
- agtr1 (angiotensin II receptor type 1): implicated via orthology, IEA based on Agtr1a (Rno)
- akr1b1 (aldo-keto reductase family 1, member B1 (aldose reductase)): implicated via orthology, IEA based on AKR1B1 (Hsa)
- alb (albumin): marker via orthology, IEA based on ALB (Hsa), Alb (Rno)
- anks6 (ankyrin repeat and sterile alpha motif domain containing 6): implicated via orthology, IEA based on Anks6 (Rno)
- apcs.2 (amyloid P component, serum, gene 2): marker via orthology, IEA based on CRP (Hsa)
- apcs.3 (amyloid P component, serum gene 1): marker via orthology, IEA based on CRP (Hsa)
- arc3 (amphibian RCA protein 3): implicated via orthology, IEA based on Cd55 (Rno)
- b2m (beta-2-microglobulin): marker via orthology, IEA based on B2M (Hsa)
- c6 (complement C6, gene 1): implicated via orthology, IEA based on C6 (Rno)
- c6.2 (complement C6, gene 2): implicated via orthology, IEA based on C6 (Rno)
- casr (calcium-sensing receptor): implicated via orthology, IEA based on Casr (Rno)
- ccl4 (C-C motif chemokine ligand 4): marker via orthology, IEA based on CCL4 (Hsa)
- cfh (complement factor H): marker via orthology, IEA based on Cfh (Rno)
- cfhr5 (complement factor H related 5): marker via orthology, IEA based on Cfh (Rno)
- ciita (class II, major histocompatibility complex, transactivator): implicated via orthology, IEA based on CIITA (Hsa)
- clu (clusterin): marker via orthology, IEA based on Clu (Rno)
- col4a5 (collagen, type IV, alpha 5): implicated via orthology, IEA based on Col4a5 (Rno)
- crp.1 (C-reactive protein, pentraxin-related, gene 1): marker via orthology, IEA based on CRP (Hsa)
- crp.2 (C-reactive protein, pentraxin-related, gene 2): marker via orthology, IEA based on CRP (Hsa)
- cst8 (cystatin-C): marker via orthology, IEA based on CST3 (Hsa)
- ctsb (cathepsin B): implicated via orthology, IEA based on Ctsb (Rno)
- ctsl (cathepsin L): implicated via orthology, IEA based on Ctsl (Rno)
- cubn (cubilin): implicated via orthology, IEA based on CUBN (Hsa)
- cxcl10 (C-X-C motif chemokine ligand 10): implicated via orthology, IEA based on Cxcl10 (Rno)
- cxcl9 (C-X-C motif chemokine ligand 9): implicated via orthology, IEA based on Cxcl10 (Rno)
- cyp11b1 (cytochrome P450 family 11 subfamily B member 1): implicated via orthology, IEA based on Cyp11b2 (Rno)
- drd1 (dopamine receptor D1): implicated via orthology, IEA based on DRD1 (Hsa)
- edn1 (endothelin 1): marker via orthology, IEA based on Edn1 (Rno)
- epb41l5 (erythrocyte membrane protein band 4.1 like 5): implicated via orthology, IEA based on epb41l5 (Dre)
- epo (erythropoietin): marker via orthology, IEA based on EPO (Hsa)
- f7 (coagulation factor 7 (serum prothrombin conversion accelerator)): marker via orthology, IEA based on F7 (Hsa)
- ggt1 (gamma-glutamyltransferase 1): marker via orthology, IEA based on GGT1 (Hsa)
- hif1a (hypoxia inducible factor 1 subunit alpha): marker via orthology, IEA based on Hif1a (Rno)
- hps1 (HPS1, biogenesis of lysosomal organelles complex 3 subunit 1): implicated via orthology, IEA based on hps1 (Dre)
- igf1 (insulin like growth factor 1): implicated via orthology, IEA based on IGF1 (Hsa)
- il6 (interleukin 6): marker via orthology, IEA based on IL6 (Hsa)
- lepr (leptin receptor): implicated via orthology, IEA based on Lepr (Rno)
- lipc (lipase C, hepatic type): marker via orthology, IEA based on LIPC (Hsa)
- LOC100488536 (hepatitis A virus cellular receptor 1 homolog): marker via orthology, IEA based on HAVCR1 (Hsa)
- LOC100494743 (intercellular adhesion molecule 5): marker via orthology, IEA based on Icam1 (Rno)
- LOC100494903 (intercellular adhesion molecule 5): marker via orthology, IEA based on Icam1 (Rno)
- LOC100498318 (cystatin-like): marker via orthology, IEA based on CST3 (Hsa)
- LOC101732468 (hepatitis A virus cellular receptor 1 homolog): marker via orthology, IEA based on HAVCR1 (Hsa)
- LOC105946710 (C-C motif chemokine 4 homolog): marker via orthology, IEA based on CCL4 (Hsa)
- LOC108644500 (intercellular adhesion molecule 3): marker via orthology, IEA based on Icam1 (Rno)
- LOC116408033 (interferon omega-1-like): implicated via orthology, IEA based on Ifnb1 (Rno)
- LOC116408818 (parathyroid hormone 4-like): marker via orthology, IEA based on PTH (Hsa)
- lrp2 (LDL receptor related protein 2): implicated via orthology, IEA based on Lrp2 (Rno)
- mgat5 (alpha-1,6-mannosylglycoprotein 6-beta-N-acetylglucosaminyltransferase): implicated via orthology, IEA based on Mgat5 (Rno)
- mmp2 (matrix metallopeptidase 2): implicated via orthology, IEA based on Mmp2 (Rno)
- mmp9.2 (matrix metallopeptidase 9 gene 2): marker via orthology, IEA based on MMP9 (Hsa)
- mthfr (methylenetetrahydrofolate reductase (NAD(P)H)): implicated via orthology, IEA based on MTHFR (Hsa)
- myh9 (myosin heavy chain 9): implicated via orthology, IEA based on MYH9 (Hsa)
- ncf2 (neutrophil cytosolic factor 2): implicated via orthology, IEA based on Ncf2 (Rno)
- nphs1 (NPHS1 nephrin): implicated via orthology, IEA based on nphs1 (Dre)
- nphs2 (NPHS2 podocin): implicated via orthology, IEA based on Nphs2 (Rno), nphs2 (Dre)
- npnt (nephronectin): implicated via orthology, IEA based on npnta (Dre)
- nr4a1 (nuclear receptor subfamily 4 group A member 1): implicated via orthology, IEA based on Nr4a1 (Rno)
- optn (optineurin): marker via orthology, IEA based on Optn (Rno)
- osgep (O-sialoglycoprotein endopeptidase): implicated via orthology, IEA based on KAE1 (Sce)
- pdpn (podoplanin): marker via orthology, IEA based on Pdpn (Rno)
- pkhd1 (PKHD1 ciliary IPT domain containing fibrocystin/polyductin): implicated via orthology, IEA based on Pkhd1 (Rno)
- pla2g7 (phospholipase A2 group VII): implicated via orthology, IEA based on PLA2G7 (Hsa)
- pon2 (paraoxonase 2): marker via orthology, IEA based on PON1 (Hsa)
- ppargc1a (PPARG coactivator 1 alpha): implicated via orthology, IEA based on PPARGC1A (Hsa)
- rab38 (RAB38, member RAS oncogene family): implicated via orthology, IEA based on Rab38 (Rno)
- rag1 (recombination activating gene 1): implicated via orthology, IEA based on Rag1 (Rno)
- retn.3 (resistin, gene 3): marker via orthology, IEA based on RETN (Hsa)
- sdc1 (syndecan 1): marker via orthology, IEA based on Sdc1 (Rno)
- serpina1 (serpin peptidase inhibitor, clade A (alpha-1 antiproteinase, antitrypsin), member 1): marker via orthology, IEA based on Serpina1 (Rno)
- serpine1 (serpin peptidase inhibitor, clade E (nexin, plasminogen activator inhibitor type 1), member 1): marker via orthology, IEA based on SERPINE1 (Hsa)
- serpinf1 (serpin peptidase inhibitor, clade F (alpha-2 antiplasmin, pigment epithelium derived factor), member 1): implicated via orthology, IEA based on SERPINF1 (Hsa)
- sh2b3 (SH2B adaptor protein 3): implicated via orthology, IEA based on Sh2b3 (Rno)
- slc9a1 (solute carrier family 9 member 1): implicated via orthology, IEA based on Slc9a1 (Rno)
- snrpd1 (small nuclear ribonucleoprotein D1 polypeptide): implicated via orthology, IEA based on SNRPD1 (Hsa), Snrpd1 (Rno)
- sorcs1 (sortilin-related VPS10 domain containing receptor 1): implicated via orthology, IEA based on Sorcs1 (Rno)
- tgfb1 (transforming growth factor beta 1): implicated via orthology, IEA based on Tgfb1 (Rno)
- timd4 (T cell immunoglobulin and mucin domain containing 4): marker via orthology, IEA based on HAVCR1 (Hsa)
- tlr9 (toll like receptor 9): implicated via orthology, IEA based on TLR9 (Hsa)
- tmem163 (transmembrane protein 163): implicated via orthology, IEA based on Tmem163 (Rno)
- tmem63c (transmembrane protein 63C): marker via orthology, IEA based on Tmem63c (Rno)
- tmem67 (transmembrane protein 67): implicated via orthology, IEA based on Tmem67 (Rno)
- trpc3 (transient receptor potential cation channel, subfamily C, member 3): marker via orthology, IEA based on Trpc3 (Rno)
- trpc6 (transient receptor potential cation channel, subfamily C, member 6): marker via orthology, IEA based on Trpc6 (Rno)
- vcam1 (vascular cell adhesion molecule 1): marker via orthology, IEA based on VCAM1 (Hsa)
- vegfa (vascular endothelial growth factor A): implicated via orthology, IEA based on vegfaa (Dre)
- vtn (vitronectin): implicated via orthology, IEA based on Vtn (Rno)
- XB990108 (cystatin-like): marker via orthology, IEA based on CST3 (Hsa)
- zeb2 (zinc finger E-box binding homeobox 2): marker via orthology, IEA based on Zeb2 (Rno)

Further genes annotated to more specific terms (135):
a2mb, acat1, actr2, agt, alox5, angpt1, anxa5, apoa1, apob, apoe, arhgdia, avil, baiap2, bglap, c3, c5, cat, cat.2, cat.3, cd2ap, cd36, cd36l, cd59, cdkn1a, cfi,
cfl1, cmip, coq2, coq6, coq8a, coq8b, cpb2, ctns, cttn, cxcr4, cyp11a1, cyp27b1, daam2, ddc, ddit3, dgat1, dgke, ece1, ednra, emp2, f2, fas, fat1, gapvd1, gata3,
gon7, gpam, gpx1, gpx3, gpx4, igfals, il1b, itsn2, kank2, kat2a, kat2b, kcnj1, kirrel1, kirrel2, kirrel3, lage3, lama5, lgals1, lgals1.2, lgals1.3, lgals1.4, LOC100491968, LOC100492134, LOC100492966, LOC100497762,
LOC100497914, LOC101730739, LOC101734099, LOC101735026, LOC105946938, LOC108646250, LOC116411671, magi2, mhc2-daa, mhc2-dab, mpv17, nes, nfkbia, nos1, nos1ap, nppa, nr3c1, nup107, nup133, nup205, nup85, nup93, pak2, piga, pigt,
plce1, podxl, ptgs2, ptpro, ptpru, ren, scnn1a, scnn1b, scnn1g, serpinc1, sgpl1, sh3d21, sh3kbp1, smad1, smarcal1, soat2, sod2, srebf2, star, stat6, tbc1d8, tbc1d9, tbc1d9b, tnfrsf11b, tns2,
tp53rk, tprkb, vim, vldlr, wdr4, wdr73, wt1, XB5857568, xdh, yrdc
